Gene set: novel genes for co-expression study
Species: Homo sapiens
Database: Enrichr library Enrichr Users Contributed Lists 2020
Set type: gene lists contributed by users
Resource: https://maayanlab.cloud/Enrichr

Genes (33):
- ACSL4 (acyl-CoA synthetase long chain family member 4)
- AGAP1 (ArfGAP with GTPase domain, ankyrin repeat and PH domain 1)
- BHLHE40 (basic helix-loop-helix family member e40)
- BRD2 (bromodomain containing 2)
- CAMSAP3 (calmodulin regulated spectrin associated protein family member 3)
- CDK14 (cyclin dependent kinase 14)
- CSNK1G3 (casein kinase 1 gamma 3)
- CXCR2 (C-X-C motif chemokine receptor 2)
- DUOXA2 (dual oxidase maturation factor 2)
- FADS3 (fatty acid desaturase 3)
- FAM107B (family with sequence similarity 107 member B)
- GAS2L2 (growth arrest specific 2 like 2)
- HERC1 (HECT and RLD domain containing E3 ubiquitin protein ligase family member 1)
- KLC2 (kinesin light chain 2)
- KLHL18 (kelch like family member 18)
- LRIG1 (leucine rich repeats and immunoglobulin like domains 1)
- MCPH1 (microcephalin 1)
- MINAR2 (membrane integral NOTCH2 associated receptor 2)
- MIR122 (microRNA 122)
- MKRN2 (makorin ring finger protein 2)
- OCM (oncomodulin)
- OCM2 (oncomodulin 2)
- PAX9 (paired box 9)
- PEX3 (peroxisomal biogenesis factor 3)
- PHF20 (PHD finger protein 20)
- SETD5 (SET domain containing 5)
- SPNS2 (SPNS lysolipid transporter 2, sphingosine-1-phosphate)
- SRSF7 (serine and arginine rich splicing factor 7)
- TRAM2 (translocation associated membrane protein 2)
- USP42 (ubiquitin specific peptidase 42)
- WBP2 (WW domain binding protein 2)
- YWHAE (tyrosine 3-monooxygenase/tryptophan 5-monooxygenase activation protein epsilon)
- ZCCHC14 (zinc finger CCHC-type containing 14)
